Organism: Homo sapiens
Source: DisGeNET, all sources
Class: Neoplastic Process

Score below 0.1, mostly text-mined (58):
TWIST1, BRAF, CEACAM5, ERBB2, HIF1A, TGFB1, TIMP1, VEGFA, ACTN4, ARR3, BSG, CASR, RUNX3, CD80, CEACAM3, CEACAM7, COX8A, CPOX, VCAN, CXADR, EPHA2, FLT1, FOLH1, GPC3, GLI1,
CXCL1, ICAM1, CCN1, CXCL8, CXCR2, KRAS, MUC1, CEACAM6, PIK3CA, PRKAR1A, PSG2, ROBO1, S100A4, SIX1, SPG7, TKT, SLIT2, COX5A, NR1I3, TRIM13, MSLN, STUB1, SMR3B, PTP4A3, FILIP1L,
KLF12, SMUG1, SETD2, MUC16, CTHRC1, MIR141, CXADRP1, CCAT1

Disease: Secondary malignant neoplasm of peritoneum
UMLS: C0346989
